Curated Gene Ontology annotations of one organism
Evidence codes: EXP inferred from experiment

cell surface (cellular component, GO:0009986)
- inuGB (Inulosucrase): located in, EXP PMID:20075040
- levG (Levansucrase): located in, EXP PMID:20075040

extracellular region (cellular component, GO:0005576)
- inuGB: located in, EXP PMID:20075040

inulosucrase activity (molecular function, GO:0047725)
- inuGB: enables, EXP PMID:23645191; enables, EXP PMID:20075040

levansucrase activity (molecular function, GO:0050053)
- levG: enables, EXP PMID:20075040

Organism: Lactobacillus gasseri
